autosomal recessive nonsyndromic deafness 39
Homo sapiens, Alliance of Genome Resources disease annotations

An autosomal recessive nonsyndromic deafness that is characterized by prelingual onset with severe to profound, downsloping hearing loss and has material basis in mutation in the HGF gene on chromosome 7q21.

Identifier: DOID:0110497
Synonyms: autosomal recessive deafness 39; AUTOSOMAL RECESSIVE NONSYNDROMIC HEARING LOSS 39; DFNB39
Parent terms: is a autosomal recessive nonsyndromic deafness
Evidence codes: IAGP association of genotype and phenotype; IEA electronic annotation

Associated genes (1):
- HGF (hepatocyte growth factor): implicated via orthology, IEA based on Hgf (Mmu) | implicated, IAGP PMID:19576567; IAGP
